Kinase: LYN (LYN proto-oncogene, Src family tyrosine kinase)
Organism: Homo sapiens
Source: KEA3, prePPI library
Content: binding partners predicted by PrePPI

Interacting proteins (2633):
A2M, AAK1, AAMP, AANAT, AATF, ABCC5, ABCE1, ABHD5, ABI1, ABI2, ABI3, ABI3BP, ABL1, ABL2, ABR, ABRA, ACAP1, ACAP2, ACD, ACER3, ACIN1, ACKR3, ACP5, ACR, ACSL3,
ACSL4, ACSL5, ACSL6, ACTB, ACTG1, ACTN1, ACTN4, ACTR2, ACTR3, ACVR1, ACVR1B, ACVR1C, ACVR2A, ACVR2B, ACVRL1, ADA, ADAM10, ADAM15, ADAM17, ADAM22, ADAM9, ADAP2, ADCY10, ADCY2, ADCY3,
ADCY4, ADCY6, ADCY7, ADCY9, ADD2, ADGRB1, ADGRE5, ADIPOQ, ADNP, ADORA1, ADORA2A, ADRB2, ADRB3, AFAP1L2, AGER, AGFG1, AGGF1, AGO2, AGT, AGTR2, AGXT, AHI1, AHSG, AIDA, AIFM1,
AIM2, AJUBA, AKAP1, AKAP11, AKAP13, AKAP7, AKIRIN2, AKT1, AKT2, AKT3, AKTIP, ALAS2, ALB, ALCAM, ALK, ALKBH8, ALOX5AP, ALPK3, ALS2, AMBP, AMHR2, AMOT, ANAPC10, ANG, ANGPT1,
ANGPT2, ANGPT4, ANGPTL3, ANKK1, ANKLE2, ANKRD44, ANKRD54, ANLN, ANXA2, ANXA3, ANXA7, AP1M1, AP2A1, AP2B1, AP2M1, AP3S1, APBB1, APBB1IP, APC, APLF, APOA1, APOA4, APOA5, APOBEC3C, APOE,
APP, APPL1, APTX, AQP1, AQP9, AR, ARAF, ARAP1, ARAP2, ARAP3, ARFGAP1, ARFGAP3, ARFIP1, ARHGAP19, ARHGAP26, ARHGAP27, ARHGAP4, ARHGAP42, ARHGDIA, ARHGDIB, ARHGEF10, ARHGEF10L, ARHGEF11, ARHGEF12, ARHGEF16,
ARHGEF18, ARHGEF19, ARHGEF2, ARHGEF26, ARHGEF37, ARHGEF38, ARHGEF4, ARHGEF40, ARHGEF5, ARHGEF6, ARHGEF7, ARHGEF9, ARIH2, ARNT, ARPC1B, ARPC5, ARR3, ARRB1, ARRB2, ARRDC1, ASAP1, ASAP2, ASF1A, ASGR2, ASH2L,
ASNS, ASPH, ASPHD2, ATAD5, ATF1, ATG10, ATG12, ATG5, ATG7, ATM, ATMIN, ATP2C1, ATP6V0C, ATR, ATRX, ATXN1, ATXN3, AURKA, AVP, AXIN1, AXIN2, AXL, AZU1, B2M, B4GALT1,
BABAM1, BABAM2, BAG5, BAIAP2, BAIAP2L1, BAIAP2L2, BAK1, BANF1, BANK1, BAP1, BARD1, BARHL2, BARX1, BAZ1B, BCAR1, BCAR3, BCCIP, BCKDK, BCL10, BCL11A, BCL11B, BCL2, BCL2L1, BCL2L11, BCL3,
BCL6, BCOR, BCR, BDKRB2, BECN1, BIN1, BIN2, BIRC2, BIRC6, BIRC7, BLK, BLM, BLNK, BMI1, BMP10, BMP2, BMP2K, BMP4, BMP7, BMPR1A, BMPR1B, BMPR2, BMX, BOLL, BPGM,
BRAF, BRCA1, BRCA2, BRD4, BRIP1, BSG, BTG3, BTK, BTLA, BUB1B, C1QA, C1QB, C1QC, C1R, C1RL, C1S, C2, C2CD2, C2CD5, C3, C3AR1, C4BPA, C4BPB, C5AR1, C8G,
CA2, CACNA1F, CACNA1G, CACNB3, CACNB4, CADM1, CALCOCO2, CALCR, CALCRL, CALR, CAMK1, CAMK1D, CAMK1G, CAMK2A, CAMK2D, CAMK2G, CAMKK1, CAMKK2, CAMKV, CAMP, CANT1, CAP1, CAPG, CAPN1, CAPNS1,
CAPZB, CARD11, CARD19, CARD8, CARD9, CARHSP1, CASK, CASKIN2, CASP1, CASP10, CASP3, CASP6, CASP7, CASP8, CASP9, CAV1, CBFA2T3, CBL, CBLB, CBLC, CBLL1, CBX6, CC2D1A, CCDC8, CCDC88A,
CCDC88C, CCK, CCL11, CCL2, CCL24, CCL26, CCL3, CCL5, CCL8, CCM2, CCNA2, CCNB1, CCNB2, CCND1, CCND2, CCND3, CCNE1, CCNE2, CCNG1, CCNK, CCNL2, CCNO, CCNT1, CCNY, CCNYL1,
CCP110, CCR2, CCR3, CCR6, CD14, CD164, CD19, CD1D, CD2, CD200R1, CD209, CD22, CD226, CD24, CD247, CD27, CD274, CD276, CD28, CD2AP, CD300LF, CD33, CD36, CD37, CD3D,
CD3E, CD4, CD40, CD44, CD47, CD48, CD53, CD55, CD6, CD63, CD68, CD69, CD7, CD72, CD74, CD79A, CD79B, CD80, CD81, CD83, CD86, CD8A, CD8B, CD9, CD93,
CDC14B, CDC16, CDC20, CDC23, CDC25C, CDC27, CDC37, CDC42, CDC42BPA, CDC42BPB, CDC42EP5, CDC7, CDCA7L, CDH1, CDH13, CDH23, CDK1, CDK12, CDK13, CDK14, CDK16, CDK17, CDK18, CDK2, CDK4,
CDK5, CDK5R1, CDK5R2, CDK6, CDK7, CDK8, CDK9, CDKL1, CDKL2, CDKL3, CDKL5, CDKN1A, CDKN1B, CDKN2B, CDKN2D, CDO1, CEACAM1, CEBPA, CEBPG, CEMIP2, CENPS, CENPV, CEP170, CEP43, CEP97,
CERT1, CFAP298, CFAP91, CFD, CFI, CFL1, CFLAR, CFP, CFTR, CHAF1A, CHAF1B, CHD1L, CHD7, CHEK1, CHEK2, CHERP, CHMP5, CHRFAM7A, CHRNA4, CHRNA7, CHRNB2, CHST15, CHUK, CIAO1, CIDEB,
CILK1, CISH, CIT, CLCF1, CLEC11A, CLEC4A, CLEC7A, CLIC2, CLIC4, CLK1, CLK2, CLK3, CLK4, CLN3, CLNK, CLNS1A, CLPTM1, CMA1, CNKSR3, CNOT10, CNPPD1, CNR1, CNTF, COBL, COL14A1,
COL18A1, COL1A1, COL6A2, COLEC12, COPB1, CORO1A, CPB2, CPNE2, CPNE8, CPT1A, CREB1, CREBBP, CREG1, CRIPTO, CRK, CRKL, CRLF3, CRTAM, CRYAA, CRYAB, CSF1, CSF1R, CSF2, CSF2RA, CSF2RB,
CSF3, CSF3R, CSK, CSNK1A1, CSNK1D, CSNK1E, CSNK1G1, CSNK1G2, CSNK1G3, CSNK2A1, CSNK2A2, CSNK2A3, CSNK2B, CST7, CTBP1, CTCF, CTF1, CTH, CTLA4, CTNNA1, CTNNB1, CTNNBIP1, CTRB1, CTRB2, CTRL,
CTSG, CTSH, CTTN, CUL1, CUL2, CUL3, CUL4A, CUL4B, CUL5, CUZD1, CX3CL1, CX3CR1, CXADR, CXCL1, CXCL10, CXCL12, CXCL13, CXCL16, CXCL5, CXCL8, CXCR2, CXCR4, CXCR5, CXXC5, CYB5R4,
CYBB, CYLD, CYP4V2, CYSLTR1, DAB2, DAG1, DAPK1, DAPK2, DAPK3, DAPP1, DAXX, DAZL, DBNL, DCAF1, DCC, DCDC2, DCLK1, DCLK2, DCLRE1A, DCLRE1B, DCLRE1C, DCN, DCSTAMP, DDB1, DDIT3,
DDR1, DDR2, DDX11, DDX21, DDX39B, DDX3X, DEDD2, DENND1B, DENND2C, DENND3, DEPTOR, DERL1, DGKZ, DHRS2, DHX37, DHX9, DICER1, DIPK1A, DIPK2A, DIPK2B, DLG1, DLG2, DLG3, DLG4, DLL1,
DLL4, DLX6, DMBT1, DMD, DNA2, DNAAF2, DNAJA2, DNAJA3, DNAJC10, DNAJC3, DNASE2, DNM1, DNMBP, DNMT1, DNMT3B, DOC2B, DOCK11, DOCK2, DOCK4, DOCK5, DOCK7, DOCK8, DOK1, DOK2, DOK3,
DPH5, DRD5, DSCAM, DTL, DTX1, DTX2, DTX3, DTX3L, DTX4, DUOXA1, DUSP1, DUSP10, DUSP19, DUSP3, DUSP6, DUSP9, DVL1, DVL2, DVL3, DYNLT1, DYRK1A, DYRK1B, DYRK2, DYRK3, E2F3,
E2F4, E2F6, EBI3, ECE1, ECT2, EDA2R, EDEM3, EDN1, EDNRA, EEF1D, EEF1E1, EEF2K, EFNA1, EFNB2, EFNB3, EFS, EGF, EGFL7, EGFR, EGR2, EGR4, EHD1, EHD4, EIF2AK1, EIF2AK2,
EIF2AK3, EIF2B4, EIF2S1, EIF4A2, EIF4A3, EIF4B, EIF4E, EIF4E2, EIF4EBP1, EIF4G1, EIF4H, EIF5A, EIF5AL1, ELANE, ELAVL1, ELF1, ELF4, ELOC, EME1, EMSY, ENG, ENO1, ENO2, EP300, EPAS1,
EPB41L5, EPB42, EPHA1, EPHA10, EPHA2, EPHA3, EPHA4, EPHA5, EPHA6, EPHA7, EPHA8, EPHB1, EPHB2, EPHB3, EPHB4, EPHB6, EPN2, EPO, EPOR, EPS8, EPS8L2, EPS8L3, ERAP1, ERBB2, ERBB3,
ERBB4, ERCC3, ERCC6, ERCC6L2, ERCC8, EREG, ERN1, ERO1A, ERP44, ERRFI1, ESR1, ESRRA, ESYT1, ETS1, ETV5, ETV6, EVA1C, EVL, EYA1, EYA2, EYA3, EYA4, EZR, F10, F11R,
F12, F2, F2R, F2RL1, F3, F7, FAAP24, FABP1, FADD, FADS1, FAF1, FAF2, FANCA, FANCC, FANCD2, FANCE, FANCL, FANCM, FASLG, FBH1, FBXO21, FBXO28, FBXO31, FBXO6, FBXO7,
FCAR, FCER1A, FCER1G, FCER2, FCGR2A, FCGR2B, FCGRT, FCHSD1, FCHSD2, FCN2, FCN3, FEM1A, FER, FERMT1, FERMT3, FES, FGD2, FGD4, FGD5, FGD6, FGF1, FGF10, FGF12, FGF14, FGF18,
FGF19, FGF2, FGF20, FGF21, FGF4, FGF5, FGF6, FGF7, FGF9, FGFR1, FGFR2, FGFR3, FGFR4, FGFRL1, FGR, FHL2, FICD, FKBP1A, FKBP4, FKBP6, FKBP8, FLI1, FLNA, FLT1, FLT3,
FLT4, FLVCR1, FN1, FNBP1, FNTA, FOLR1, FOS, FOSL1, FOSL2, FOXA2, FOXE3, FOXF1, FOXJ1, FOXM1, FOXO1, FOXO3, FOXO4, FPR3, FRK, FRMD4B, FRS2, FSD1L, FST, FSTL3, FTL,
FTMT, FUT8, FXN, FYB1, FYN, FYRD1, FZR1, G6PD, GAB1, GAB2, GAB3, GADD45A, GADD45B, GADD45G, GAK, GALNT1, GALNT2, GALNT3, GAPVD1, GAREM1, GATA3, GATA4, GCGR, GCH1, GCLC,
GDF2, GDF6, GH1, GHR, GHRHR, GHSR, GIMAP5, GIN1, GIPC1, GIT2, GJA1, GLI1, GLI2, GLIS3, GLRA1, GLUL, GMFG, GMIP, GNA13, GNA15, GNAI2, GNAI3, GNAS, GNB1, GNB2,
GNB3, GNB4, GNG10, GNG5, GP1BB, GP6, GPAM, GPKOW, GPNMB, GPR183, GPR55, GPR65, GPS1, GPS2, GPX1, GPX2, GRAP, GRAP2, GRAPL, GRB10, GRB14, GRB2, GRIA3, GRK1, GRK2,
GRK3, GRK4, GRK5, GRK6, GRN, GSK3A, GSK3B, GTF2A2, GTF2B, GTF2F1, GTF2H1, GTF2H2, GTF2H3, GTPBP3, GTPBP4, GUCY2C, GUCY2D, GUCY2F, GZMA, GZMB, GZMH, GZMM, H2AX, HACD3, HBEGF,
HBS1L, HCAR3, HCK, HCLS1, HDAC1, HDAC2, HDAC3, HDAC4, HDAC5, HDAC6, HDAC7, HDAC9, HDGFL3, HERPUD1, HERPUD2, HGF, HGFAC, HGS, HHEX, HIF1A, HIPK1, HIPK2, HIPK3, HLA-A, HLA-B,
HLA-C, HLA-DOA, HLX, HMGA1, HMGB1, HMGB2, HMOX1, HMX3, HNF1A, HNRNPA1, HNRNPK, HOXA3, HOXA5, HOXA7, HOXB4, HOXB5, HOXB6, HOXB7, HOXC10, HOXC4, HP, HPX, HRAS, HRG, HSD11B2,
HSF1, HSF4, HSH2D, HSP90AA1, HSP90AB1, HSP90B1, HSPA1L, HSPA4, HSPA5, HSPA8, HSPD1, HTR2A, HTR2B, IBTK, ICAM1, ICMT, ICOSLG, ID2, IFI16, IFI35, IFIH1, IFNAR1, IFNAR2, IFNB1, IFNG,
IFNGR1, IFNGR2, IFNL1, IFNLR1, IGBP1, IGF1, IGF1R, IGFBP1, IGFBP2, IGFBP3, IGFBP5, IGFBP7, IGHMBP2, IGSF6, IKBKB, IKBKE, IKBKG, IKZF1, IL10, IL10RA, IL10RB, IL12A, IL12B, IL12RB1, IL12RB2,
IL13RA1, IL15, IL16, IL17C, IL18, IL1A, IL1B, IL1R2, IL1RN, IL2, IL20, IL20RB, IL22, IL22RA2, IL26, IL27RA, IL2RA, IL2RB, IL2RG, IL3, IL31RA, IL33R, IL4, IL4R, IL5,
IL6, IL6R, IL6ST, IL7, IL7R, ILK, ING4, INHA, INHBA, INHBB, INPP4B, INPP5D, INPP5K, INPPL1, INS, INSR, INSRR, IPO5, IQGAP1, IRAK1, IRAK2, IRAK3, IRAK4, IREB2, IRF1,
IRF2, IRF3, IRF4, IRF7, IRF8, IRF9, IRS1, IRS2, ISG15, ISG20, ITCH, ITGA1, ITGA2, ITGA4, ITGA5, ITGA6, ITGA8, ITGAL, ITGAM, ITGAV, ITGB1, ITGB1BP1, ITGB2, ITGB3, ITGB6,
ITK, ITLN1, ITPR1, ITPR3, ITSN1, ITSN2, JAG1, JAG2, JAK1, JAK2, JAK3, JARID2, JMJD6, JUN, JUNB, JUP, KALRN, KARS1, KAT2A, KAT5, KAT6A, KCNA5, KCNK3, KCNN4, KCTD5,
KDM6B, KDR, KHDRBS1, KHDRBS2, KIN, KIT, KITLG, KLC2, KLF1, KLF10, KLF11, KLF2, KLF4, KLF5, KLF6, KLHL6, KLK1, KLK13, KLK14, KLK2, KLK3, KLK4, KLK5, KLK6, KLK7,
KLK8, KLKB1, KLRK1, KMT2A, KMT2E, KPNA1, KPNB1, KRAS, KRT8, KSR1, KSR2, KYNU, L3MBTL1, LACTB, LAG3, LALBA, LAMA3, LAMB1, LAMC1, LAMP2, LARP4B, LASP1, LAT2, LATS1, LATS2,
LAX1, LBP, LBR, LCAT, LCK, LCN2, LCP1, LCP2, LDB1, LDLR, LEP, LEPR, LGALS1, LGALS3, LGALS9, LGI1, LHX1, LHX5, LIF, LIFR, LIG4, LILRB1, LIMA1, LIME1, LIMK1,
LIMK2, LIN28A, LIPA, LITAF, LMBRD1, LMO2, LMTK1, LMTK2, LMTK3, LNP1, LPAR1, LRFN5, LRRC17, LRRC25, LRRC8A, LRRIQ3, LRRK1, LRRK2, LSM11, LTA, LTB, LTBR, LTK, LY6D, LY96,
LYN, LYST, LYZ, MAD2L1, MADCAM1, MADD, MAEA, MAFB, MAGI3, MAGT1, MAIP1, MAK, MALT1, MAMDC2, MAP1B, MAP2K1, MAP2K2, MAP2K3, MAP2K4, MAP2K5, MAP2K6, MAP2K7, MAP3K1, MAP3K10, MAP3K11,
MAP3K12, MAP3K13, MAP3K14, MAP3K2, MAP3K20, MAP3K21, MAP3K3, MAP3K4, MAP3K5, MAP3K6, MAP3K7, MAP3K8, MAP3K9, MAP4K1, MAP4K2, MAP4K3, MAP4K4, MAP4K5, MAP6D1, MAPK1, MAPK10, MAPK11, MAPK12, MAPK13, MAPK14,
MAPK15, MAPK3, MAPK4, MAPK6, MAPK8, MAPK8IP1, MAPK8IP2, MAPK8IP3, MAPK9, MAPKAPK2, MAPKAPK3, MAPKAPK5, MAPRE1, MARK1, MARK2, MARK3, MAS1, MASP1, MASP2, MAST2, MAST3, MASTL, MATK, MATR3, MAVS,
MB, MBD4, MBL2, MC4R, MCC, MCF2L, MCL1, MCM7, MCTP2, MDC1, MDFI, MDFIC, MDM2, MECOM, MED1, MELK, MEN1, MERTK, MET, METTL16, MFGE8, MIA, MIA3, MIB2, MICA,
MICB, MID1, MIER1, MIF, MILR1, MINK1, MITF, MKNK1, MLH1, MLH3, MLKL, MLLT1, MME, MMP12, MMP14, MMP19, MMP7, MMP9, MMS19, MNMIP1, MOB3A, MOCS3, MOG, MORC3, MOS,
MPDZ, MPP1, MRE11, MRPS35, MRPS9, MS4A1, MS4A2, MSH5, MSH6, MSN, MSR1, MST1R, MSX2, MTOR, MUC1, MUL1, MUSK, MVD, MYC, MYCBP2, MYD88, MYH9, MYLIP, MYLK, MYLK2,
MYLK4, MYO1E, MYO7B, MYOD1, MYOF, MYRF, NAA10, NAA16, NAA50, NAB1, NABP1, NABP2, NACC1, NACC2, NAMPT, NAP1L1, NBN, NBR1, NCAM1, NCF1, NCF1B, NCF2, NCF4, NCK1, NCK2,
NCKIPSD, NCOA3, NCOR1, NCOR2, NCR1, NDEL1, NDFIP2, NDNF, NDUFA9, NDUFS4, NEBL, NECAP2, NECTIN1, NECTIN2, NEDD4, NEDD4L, NEDD9, NEIL1, NEIL2, NEK1, NEK11, NEK2, NEK3, NEK4, NEK6,
NEK7, NEK9, NENF, NEXN, NF1, NF2, NFAM1, NFE2L2, NFKB1, NFKB2, NFKBIA, NFKBIB, NFKBID, NFX1, NFYB, NFYC, NGEF, NHERF1, NIBAN1, NIM1K, NIPBL, NISCH, NKAPL, NKX2-1, NKX2-3,
NKX6-1, NLK, NLRP12, NLRX1, NME1, NME2, NMI, NMT1, NMT2, NOD1, NOD2, NOG, NONO, NOTCH1, NOTCH2, NOTCH4, NOX1, NOXA1, NOXO1, NPC1, NPC2, NPHP1, NPHS1, NPM1, NPR1,
NPR2, NPTN, NR1H2, NR1H3, NR2F2, NR3C1, NR4A3, NRAS, NRBP1, NRDC, NRG1, NRG2, NRP1, NRP2, NSMCE1, NSMCE2, NTN1, NTRK1, NTRK2, NTRK3, NUAK1, NUAK2, NUB1, NUDT1, NUP98,
OCLN, OGA, ONECUT1, OPRM1, OS9, OSBPL11, OSM, OSMR, OSTF1, OSTM1, OTP, OTUD7B, OXSR1, OXT, OXTR, P2RX4, P2RX7, P2RY12, P2RY2, P2RY6, P4HA1, P4HA2, P4HB, PACS1, PACSIN1,
PACSIN2, PACSIN3, PADI2, PADI4, PAG1, PAK1, PAK2, PAK3, PAK4, PAK5, PAK6, PALS1, PAN2, PARD3, PARD6B, PARG, PARP1, PARP3, PARP9, PATL1, PATZ1, PAX1, PAX5, PAX6, PBK,
PBX1, PCBP2, PCNA, PCSK9, PDCD10, PDCD1LG2, PDCD4, PDCD6IP, PDCL3, PDE3B, PDE4A, PDE4B, PDE4C, PDE4D, PDE5A, PDE7A, PDE7B, PDE8B, PDGFA, PDGFB, PDGFC, PDGFD, PDGFRA, PDGFRB, PDIA3,
PDIA6, PDK1, PDK2, PDK3, PDK4, PDLIM1, PDPK1, PDPK2P, PDX1, PDZD8, PEA15, PEAK1, PEBP1, PECAM1, PELI1, PEMT, PEX2, PEX5, PF4, PGF, PGGT1B, PHETA1, PHKG2, PHLDA3, PIAS1,
PIAS3, PIAS4, PICALM, PIGU, PIK3AP1, PIK3CA, PIK3CB, PIK3CD, PIK3CG, PIK3R1, PIK3R2, PIK3R3, PIK3R4, PIK3R5, PILRA, PILRB, PIM1, PIM2, PIM3, PIN1, PINK1, PKD1, PKD2, PKDCC, PKMYT1,
PKN1, PKN2, PKN3, PKNOX1, PLA2G10, PLA2G2A, PLA2G4A, PLAAT4, PLAT, PLAU, PLAUR, PLCB2, PLCG1, PLCG2, PLD1, PLD2, PLEK, PLEKHA1, PLEKHB2, PLEKHF2, PLEKHG1, PLEKHG2, PLEKHG3, PLEKHG5, PLEKHH2,
PLEKHO1, PLEKHO2, PLG, PLIN2, PLK1, PLK2, PLK3, PLK4, PLOD3, PLS3, PLSCR1, PLXNA3, PML, PMS1, PMS2, PMS2P1, PNCK, PODXL, POLD3, POLDIP3, POLH, POLK, POLR3F, POMK, POU2F3,
PPARA, PPARG, PPARGC1A, PPARGC1B, PPAT, PPM1A, PPP1R12A, PPP1R13B, PPP1R14B, PPP1R15A, PPP1R18, PPP1R2, PPP1R2B, PPP1R8, PPP2CA, PPP2R1A, PPP2R3B, PPP2R5C, PPP4R1, PPP5C, PRAG1, PRAM1, PRDM16, PRDM2, PRDX1,
PRDX2, PRDX3, PREX1, PRF1, PRKAA1, PRKAA2, PRKACA, PRKACB, PRKACG, PRKAG2, PRKAR1A, PRKAR2A, PRKAR2B, PRKCA, PRKCB, PRKCD, PRKCE, PRKCG, PRKCH, PRKCI, PRKCQ, PRKCZ, PRKD2, PRKD3, PRKDC,
PRKG1, PRKG2, PRKX, PRL, PRLR, PROC, PROK2, PROZ, PRP4K, PRSS1, PRSS2, PRSS3, PRSS3P2, PRSS56, PRSS8, PRTN3, PRUNE2, PRXL2C, PSD4, PSEN1, PSEN2, PSIP1, PSKH1, PSKH2, PSMA1,
PSMA2, PSMA3, PSMB1, PSMB2, PSMB3, PSMB4, PSMB5, PSMB8, PSMC1, PSMC4, PSMD1, PSMD10, PSMD11, PSMD12, PSMD13, PSMD2, PSMD3, PSMD4, PSMD5, PSMD6, PSME1, PSME2, PSME3, PSPH, PSTPIP1,
PSTPIP2, PTAFR, PTEN, PTGDR2, PTGER2, PTGS2, PTK2, PTK2B, PTK6, PTK7, PTP4A1, PTPN1, PTPN11, PTPN12, PTPN18, PTPN2, PTPN22, PTPN23, PTPN3, PTPN4, PTPN6, PTPN9, PTPRA, PTPRC, PTPRE,
PTPRF, PTPRK, PTPRM, PTPRN, PTPRS, PTPRU, PVR, PWWP3A, PXK, PXN, PYCARD, QKI, R3HCC1L, R3HDM4, RAB11FIP1, RAB29, RAB5A, RAB5C, RAB8B, RAC1, RAC2, RACK1, RAD1, RAD17, RAD18,
RAD21, RAD23A, RAD23B, RAD50, RAD51, RAD51B, RAD51D, RAD52, RAD54B, RAD54L, RAD9A, RAF1, RAG1, RALGDS, RAN, RAPGEF1, RAPGEF2, RAPGEF3, RARA, RARRES1, RASA1, RASA2, RASA3, RASAL3, RASGRP1,
RASGRP3, RASGRP4, RASSF1, RASSF8, RB1, RB1CC1, RBBP5, RBBP7, RBCK1, RBFOX2, RBL1, RBM11, RBM14, RBM15, RBM38, RBM5, RBP4, RBPJ, RBPMS, RCAN1, RCHY1, RCOR1, RDM1, RDX, RECQL,
RECQL5, REG1A, REL, RELA, RELB, RELN, REPS1, REPS2, RERG, RET, REV1, RFC1, RFC2, RFC5, RFWD3, RGL1, RGS1, RGS11, RGS13, RGS14, RGS16, RGS17, RGS18, RGS19, RGS2,
RGS20, RGS3, RGS5, RGS6, RGS7, RGS8, RGS9, RHOA, RHOC, RHOG, RICTOR, RIF1, RIGI, RIMS2, RIN2, RIN3, RINL, RIOK3, RIPK1, RIPK2, RIPK3, RNASEL, RNF135, RNF139, RNF145,
RNF149, RNF168, RNF180, RNF19B, RNF216, RNF24, RNF31, RNF4, RNF8, ROBO4, ROCK1, ROCK2, ROR1, ROR2, ROS1, RP2, RPA1, RPA2, RPA3, RPL10, RPL14, RPL22, RPN1, RPS14, RPS17,
RPS19, RPS24, RPS3, RPS6, RPS6KA1, RPS6KA2, RPS6KA3, RPS6KA4, RPS6KB1, RPS6KB2, RPS6KC1, RPTOR, RRAS, RRAS2, RRM2B, RSF1, RSL1D1, RTEL1, RTKN2, RTN4, RUNX1, RUNX3, RUSC2, RXRA, RYK,
S100A12, S100A4, S100A6, S100A7, S1PR2, SAMD1, SAMD4A, SAMD9, SAMD9L, SAMSN1, SART1, SASH1, SASH3, SATB1, SBDS, SBK1, SBNO2, SCAP, SCG3, SCGB1A1, SCIMP, SCIN, SCRIB, SCYL1, SCYL2,
SCYL3, SDCBP, SELE, SELL, SELP, SEMA4C, SEPTIN2, SEPTIN6, SERPINB9, SESN1, SESTD1, SET, SETD2, SETD5, SETX, SF3B2, SF3B4, SFN, SFPQ, SFRP1, SFTPD, SFXN1, SGK1, SGK3, SGPL1,
SGSM3, SGTA, SGTB, SH2B2, SH2B3, SH2D1A, SH2D1B, SH2D2A, SH2D3A, SH2D3C, SH2D4A, SH2D5, SH2D6, SH3BGRL, SH3BGRL3, SH3BP1, SH3BP2, SH3BP4, SH3D19, SH3GL1, SH3GLB1, SH3GLB2, SH3KBP1, SH3PXD2A, SH3PXD2B,
SH3RF1, SH3RF2, SH3RF3, SH3TC1, SH3YL1, SHANK1, SHANK2, SHANK3, SHB, SHC1, SHC2, SHD, SHE, SHISA5, SHPRH, SHROOM2, SIGIRR, SIK1, SIK2, SIK3, SIRT1, SIVA1, SIX4, SKAP1, SKAP2,
SKIDA1, SKIL, SKP1, SLA, SLA2, SLAMF1, SLC11A1, SLC11A2, SLC12A4, SLC12A5, SLC22A16, SLC24A2, SLC25A41, SLC25A5, SLC25A6, SLC2A8, SLC30A1, SLC30A5, SLC30A9, SLC44A2, SLC4A1, SLITRK4, SLK, SLX4, SMAD1,
SMAD2, SMAD3, SMAD4, SMAD6, SMAD7, SMAP1, SMAP2, SMARCC1, SMC1A, SMC2, SMC3, SMC6, SMG1, SMG5, SMG7, SMNDC1, SMO, SMPD3, SMURF1, SNCA, SND1, SNRK, SNX10, SNX11, SNX13,
SNX17, SNX18, SNX2, SNX20, SNX6, SNX9, SOCS1, SOCS2, SOCS3, SOCS4, SOCS5, SOCS6, SOCS7, SOD2, SORBS1, SORBS3, SOS1, SOS2, SOX18, SOX2, SOX30, SOX6, SOX7, SOX8, SP1,
SP100, SP110, SP3, SPACA3, SPAG9, SPAST, SPATA13, SPEN, SPESP1, SPG21, SPHK1, SPHK2, SPI1, SPIB, SPINK5, SPINT2, SPOCK3, SPP1, SPTA1, SPTAN1, SQSTM1, SRA1, SRC, SRCAP, SRCIN1,
SRD5A2, SRF, SRI, SRMS, SRPK1, SRPK2, SRPX2, SSH1, SSR1, SSRP1, SSTR5, ST14, ST8SIA1, STAC, STAC2, STAC3, STAM2, STAMBP, STAP1, STAP2, STAR, STAT1, STAT2, STAT3, STAT4,
STAT5A, STAT5B, STAT6, STEAP2, STIM1, STIM2, STK11, STK16, STK17B, STK24, STK25, STK26, STK3, STK31, STK32B, STK35, STK38, STK38L, STK39, STK4, STK40, STKLD1, STRADA, STRADB, STT3B,
STUB1, STX11, STX12, STX3, STXBP4, STYK1, SUMO1, SUMO2, SUPT16H, SUPT5H, SUPT6H, SUSD1, SUV39H1, SUZ12, SVIL, SWAP70, SYAP1, SYDE1, SYK, SYNCRIP, SYNJ1, SYT7, SYTL2, SYTL4, TAB2,
TACR1, TADA2A, TAF1, TAF11, TAF4, TAF5, TAF9, TAL1, TANK, TAOK2, TAOK3, TAP2, TAPBP, TBC1D1, TBC1D22A, TBC1D22B, TBC1D23, TBC1D2B, TBC1D8, TBK1, TBX1, TBX18, TBX3, TBX5, TCEA1,
TCF21, TCF3, TCF7L2, TCIRG1, TDG, TDP2, TDRD7, TEAD1, TEAD2, TEAD3, TEAD4, TEC, TEK, TENM1, TERF1, TERF2, TERF2IP, TES, TESC, TESK2, TEX14, TFAP4, TFDP3, TFEC, TFG,
TGDS, TGFB1, TGFB2, TGFB3, TGFBR1, TGFBR2, TGFBR3, TGM2, THBD, THOC1, THPO, THRA, TICAM1, TICRR, TIE1, TIFA, TIMP1, TIMP2, TIMP4, TIPARP, TIRAP, TJP2, TLK1, TLK2, TLN1,
TLR1, TLR2, TLR3, TLR4, TLR6, TLR7, TLR8, TLR9, TMEM101, TMEM161A, TMEM17, TMEM185A, TMEM9B, TMOD3, TMPO, TMPRSS11F, TMPRSS6, TMUB1, TMX1, TNF, TNFAIP2, TNFAIP3, TNFRSF10B, TNFRSF11A, TNFRSF11B,
TNFRSF13B, TNFRSF14, TNFRSF19, TNFRSF1A, TNFRSF1B, TNFRSF4, TNFRSF9, TNFSF10, TNFSF11, TNFSF12, TNFSF13, TNFSF13B, TNFSF14, TNFSF15, TNFSF4, TNIK, TNK1, TNK2, TNKS2, TNNI3K, TNRC6A, TNRC6B, TNS1, TNS2, TNS3,
TOMM34, TOP1, TOP2A, TOPBP1, TOR1A, TOR1AIP1, TOR1B, TOX4, TP53, TP53BP2, TP63, TP73, TPD52, TPD52L1, TPM1, TPST1, TPST2, TPTE2, TRADD, TRAF1, TRAF2, TRAF3IP2, TRAF4, TRAF5, TRAF6,
TRAFD1, TRANK1, TRAT1, TRERF1, TREX1, TREX2, TRIB1, TRIB2, TRIB3, TRIM13, TRIM16, TRIM21, TRIM22, TRIM23, TRIM25, TRIM28, TRIM38, TRIP10, TRIP13, TRMO, TRPV4, TSG101, TSNAX, TSPAN6, TSPAN8,
TTBK2, TTC1, TTK, TTYH3, TUBB, TUBB2B, TUBB3, TUBB4A, TUBB4B, TUSC3, TWF1, TWSG1, TXK, TXNDC12, TXNIP, TYK2, TYRO3, TYW1, UACA, UBASH3A, UBD, UBE2A, UBE2B, UBE2D1, UBE2D3,
UBE2E1, UBE2I, UBE2J1, UBE2L3, UBE2N, UBE2R2, UBE2S, UBE2V1, UBE2V2, UBE3A, UBL4A, UBN1, UBQLN1, UBQLN2, UBR2, UBR4, UBR5, UBTD2, UBXN1, UCP2, UGP2, UHMK1, UHRF1, UHRF2, UIMC1,
ULK1, ULK2, UNC119, UNC13D, UNC5C, UNC93B1, UQCRFS1, UQCRFS1P1, URI1, USF1, USP1, USP15, USP3, USP4, USP6NL, USP7, UTS2R, VAPA, VAPB, VASH1, VASP, VAV1, VAV2, VAV3, VCAM1,
VCAN, VCL, VCP, VDAC1, VEGFA, VEGFB, VEGFC, VHL, VIM, VKORC1, VLDLR, VNN2, VPS28, VPS33A, VPS4B, VPS54, VRK1, VRK2, VRK3, VSIG4, VSIR, VSX2, VTN, WAPL, WASL,
WDR33, WDR48, WDR77, WEE1, WFS1, WLS, WNK1, WNK2, WNT16, WRN, WRNIP1, WT1, WWC1, WWP1, WWP2, XIAP, XPO1, XRCC1, XRCC2, XRCC4, XRCC5, XRCC6, YEATS4, YES1, YWHAB,
YWHAE, YWHAG, YWHAH, YWHAQ, YWHAZ, ZAP70, ZBTB16, ZBTB32, ZC3H7A, ZC3H7B, ZCCHC2, ZCCHC7, ZDHHC13, ZDHHC17, ZEB1, ZEB2, ZFP36, ZFP36L2, ZFYVE16, ZFYVE28, ZMAT3, ZMIZ1, ZNF106, ZNF160, ZNF175,
ZNF189, ZNF24, ZNF267, ZNF423, ZNF577, ZNF675, ZNF746, ZYX
